# hsa-miR-4449

Organism: Homo sapiens
Source: Harmonizome dataset TargetScan Predicted Conserved microRNA Targets
Set type: microRNA
Association: target gene-microRNA associations predicted using conserved miRNA seed sequences
Measurement: association by computational motif search

Genes (18):
TOMM40, CDC42BPG, LINC01465, FAM53C, ARPC4, RBM14-RBM4, CLYBL, RBM4, NXPE3, LRFN1, CDK5R2, FRMD4A, HIC1, ZNF385A, ANTXR2, ACAN, GRIN1, NFIX

Link: http://www.targetscan.org/cgi-bin/targetscan/vert_70/targetscan.cgi?mirg=hsa-miR-4449
